Compound: SB-751148
Species: Homo sapiens
Database: Probes & Drugs

Targets (8):
- CSNK1D (casein kinase 1 delta): inhibitor; biochemical pActivity 5.96
- CSNK1E (casein kinase 1 epsilon): inhibitor; biochemical pActivity 5.71
- DYRK1A (dual specificity tyrosine phosphorylation regulated kinase 1A): inhibitor; biochemical pActivity 5.74
- LATS1 (large tumor suppressor kinase 1): inhibitor; biochemical pActivity 5.81
- NNT (nicotinamide nucleotide transhydrogenase): inhibitor; biochemical pActivity 5.88
- PKN2 (protein kinase N2): inhibitor; biochemical pActivity 5.94
- RPS6KA5 (ribosomal protein S6 kinase A5): biochemical pActivity 6.64
- RPS6KB1 (ribosomal protein S6 kinase B1): inhibitor; biochemical pActivity 6.04
